Organism: Homo sapiens
Source: miEAA, NPInter precursor

microRNAs (3):
hsa-mir-451a, hsa-mir-122, hsa-mir-24-1

microRNA set: CIRBP
